Transcription factor: ZFAT (zinc finger and AT-hook domain containing)
Species: Homo sapiens
Database: ChEA3 tissue library, pancreas
Content: genes co-expressed with the factor in samples of this tissue

Co-expressed genes (300):
RP11-548K12.7, ZACNP1, RP11-597M17.2, E2F4P1, RFKP2, IL9RP2, TBC1D1, MS4A18, NBPF21P, TESPA1, PRDM11, SIRPB1, ITK, OTOL1, H1-4, MTARC1, KATNAL2, C2CD3, SYNE3, TPH2, CASP10, SMAD2, SLC35D4, RP11-159H10.1, POU2AF1,
ANTXRL, LINC00680, GRAMD4P2, ABCC11, MYORG, KLRD1, CH507-236L23.2, CH507-338C24.2, LIMD1, RP11-536C10.21, SRGAP2, KLHL6, STAB2, CRACR2A, TPM3P9, WTIP, TRARG1, TEX9, ERVW-1, ADGRE2, CCDC125, C4orf50, KYNU, MS4A6A, AL023806.1,
TPCN2, EFCAB12, TRMT44, CHP2, RAB44, TTC24, BEST3, RP11-266I3.9, ACKR5, C4BPB, RP11-705C15.2, RP11-726G1.1, KIAA2012, DNAH11, KCNB1, LOXHD1, APOL4, PGBD2, AC093698.4, ANKLE1, SPATA31E1, SLC22A25, ZC3H11D, KRT28, PRAMENP,
PSG6, DYNAP, FPGT-TNNI3K, AKR1B15, ROCK1P1, ZNF519, PATE4, CICP8, AC005014.5, SHANK1, HLA-L, STK33, ZNF670-ZNF695, LMAN1L, SMG1P7, SLC7A15P, RP11-12A20.6, ZNF200, OLA1P3, OR9G3P, OR7E94P, ANKRD20A19P, AC008072.1, RGR, FGF6,
EPS15P1, SLC30A3, GADL1, TTC34, ZNF562, BSNDP1, FAM166AP3, RILPL2, IGFL4, TNRC18P2, HTRA4, FGF13, ABCD1P2, POLR1HASP, OR11A1, DNM1P51, CAPS2, RP11-455G16.1, TTC7B, HELB, PRKAG3, ZNF788P, USP17L2, ABCA13, SCML4,
ACSM2A, RP1-274L7.4, KCNV1, RP11-402K9.1, CYB5R5, DMRTC2, SLC14A2, SFTPB, MTO1, GALR1, FCRL3, CT476828.21, CT476828.5, CDH8, RP5-1063M23.3, SPATA31A3, WDR89, RP11-74M13.4, MRPS5, OR4A21P, ZNF646P1, KLF8, REXO1L1P, CECR7, CT476828.20,
ZAN, NYX, RP13-580B18.2, POTEC, PPIP5K2, FAM90A2P, BCAS3, TBC1D29P, CPN2, RP11-548K12.5, PCSK5, RP11-395L14.13, DNM1P34, CYB5R4, ZNF470, UTS2B, ACSBG1, RP11-9J18.1, USP17L23, SPATA31E2P, UROC1, FOXD4L5, RDH16, CLEC4E, SUCLG2P4,
TCP10L3, PARP15, RP11-169L17.3, PRDM7, NTRK3, POFUT3, SHC4, FTO, RP11-748L13.7, REXO1L6P, DDB1, B4GALNT2, ZNF445, BX004987.1, RP11-432M8.5, DLGAP2, MYOM3, C1QTNF9, CATSPER1, RP11-104C4.2, MBL3P, RP5-1000K24.2, SHC1P1, CFAP92, TOGARAM2,
USP17L15, ANKRD36BP2, L3MBTL4, SLCO1A2, DNAH10, DNAJB8, ALG11, WDPCP, SHISA9, MTND2P20, MTRFR, CD38, GRIN2B, TMTC1, RP11-863N1.4, TREML2, KHDC1, NUP210P1, RP11-452D2.2, LRTM2, MYO18B, ABCA9, ADH4, OR5D15P, RABGAP1L,
DMRTB1, CFAP69, OR14C36, CCDC180, RP11-10O17.1, CLPB, RP11-114H7.2, CICP11, SERPINA13P, PUS7L, SLC2A5, LINC02898, SULT1C5P, CTCFL, CETN1, MTAP, OR2T27, NLRP5, PATE2, AC009299.4, ABCC12, ZNF549, NPAP1P4, DUX4L45, MTCO1P47,
GOLGA8R, KRT3, USP6, AC105342.1, RASGRP4, RP11-822E23.6, SPATA31B1P, CICP24, CLUHP11, RBM28, CYP2E1, RP11-124L9.2, KIR3DX1, CCDC144NL, NEGR1, LECT2, CACNB4, C16orf96, NOS2P3, RP11-989E6.11, OR10U1P, ZFYVE26, SLC22A20P, RP11-335F8.2, TBC1D3P5,
MED9, RARRES2P7, SPECC1, LILRB4, SLC6A10P, INO80C, KRT73, ACSM5P1, RPL3L, MFSD2B, RP11-395B20.2, MYCLP2, FOXI2, OR9G2P, TUBB8, COL20A1, NOBOX, DDX19A, OR2A9P, ZKSCAN3, AC008132.13, RNFT2, USP17L7, DUX4L34, TPTEP1
